InterPro Predicted Protein Domain Annotations
Organism: Homo sapiens
Source: Harmonizome
Protein domains predicted for gene products based on sequence similarity to known domain signatures

AVPR1A, AVPR1B, AVPR2, NPSR1, OXTR (Vasopressin receptor)
EDN2 (Endothelin-2)
LIPT2 (Octanoyltransferase)
GNPTAB (Protein of unknown function DUF3184)
P4HB, PDIA2, PDIA3, PDIA4 (Protein disulphide isomerase)
FSAF1 (Protein of unknown function DUF4602)
TMPRSS6 (Peptidase S1A, matriptase-2)
PRR32 (Protein of unknown function DUF4645)
WDCP (Protein of unknown function DUF4613)
F5 (Coagulation factor V)
PFN1 (Profilin-1)
EGR1, EGR2, EGR3 (Protein of unknown function DUF3446)
BUD31 (G10 protein)
SOCS1 (Suppressor of cytokine signalling 1)
HIKESHI (Protein of unknown function DUF775)
TMEM106A, TMEM106B, TMEM106C (Protein of unknown function DUF1356, TMEM106)
SH2D1A (SH2 protein 1A)
C7orf25 (Protein of unknown function DUF1308)
KNDC1 (Protein very KIND)
MAPRE1 (EB1, vertebrate)
SPIDR (Domain of unknown function DUF4502)
LOC101060233, OPN1SW, OPN4, RHO (Opsin)
CLPS (Colipase, C-terminal)
NOTUM (Protein notum homologue)
AVPR1A (Vasopressin V1A receptor)
PFKL, PFKM, PFKP (Phosphofructokinase domain)
BCO1, BCO2, RPE65 (Carotenoid oxygenase)
NUF2 (Kinetochore protein Nuf2)
SPRN (Shadow of prion protein)
CENPP (Centromere protein P)
